Organism: Homo sapiens
Source: ChEA3 tissue library, circulatory
Content: genes co-expressed with the factor in samples of this tissue

Co-expressed genes (300):
PHYH, MED7, TATDN3, PIGP, ZBED11, COX7A1, COX20, EFCAB7, IDNK, KBTBD3, PLGRKT, MINDY3, NSUN6, RMDN2, BBOF1, ZNF404, WASHC3, THUMPD3, LACTB2, MCEE, CTD-2179L22.1, ZNF577, ARMC2, DCTN6, TATDN1,
IAH1, MPV17, KIZ, RGN, MPPE1, UBE2V2, DYNLT3, LAMTOR3, HIGD1A, SBDS, SAMD15, DORIP1, RPLP1P6, CAP2, RP11-366M4.11, BTBD8, RMDN1, CREG1, C8orf88, TXNL1, TAX1BP1, POMP, DDX59, SUGCT, DYNC2LI1,
KGD4, ACYP2, DNAJC25-GNG10, BET1, PTPRO, TMEM138, CKB, RP11-846F4.6, GPNMB, ZCWPW2, AKAP7, BPI, TRMO, STX8, HNMT, CGRRF1, TXN, RP13-512J5.1, ZNF433, HSPB2, TSC22D1, SHLD2P3, SKP1, ZNF596, DGUOK,
NRBF2, MRPS31, BHLHE41, MPC1, IFT88, RP11-697N18.3, UMAD1, TAF1A, ANAPC10, SMIM30, ATP6V1D, ATP5PF, ZFP69B, SEC61G, C11orf58, HMGB1P21, VPS29, NDUFS4, COMMD3, RP4-756H11.5, MILR1, ARL14EP, LRRC49, RPL5P34, ELOC,
GLRX, PBDC1, ETFRF1, MFSD2A, ZNF177, NR3C1, RP11-20O24.4, LGALS3, PTS, SGCA, MRPS33, MAPDA, STAMBP, NFKBIZ, COX6C, UBE2B, RARS2, NKIRAS1, CHMP2B, LACTB, SERP2, MIA2, DNAJC19, REXO2, TMEM35B,
IFT57, REEP5, SCP2, ASAH1, NDUFB5, IL6, ERMN, SDHD, ANAPC13, SBDSP1, STAM, C2orf76, NQO2, ZNG1B, SLCO3A1, MTCP1, ORC3, MPC2, SH3BGRL, MAP3K8, TAF7, RDH8, RSL24D1, TMCO1, TMEM167B,
GPHRB, LMBRD1, ABCB5, TASP1, RPL5P17, TAF12, GTF2A2, ATP5MK, RAD9B, FYRD1, IFI27L2, NDUFB3, GLIPR1L1, SDHAF3, CSTB, SLC2A9, GTF2F2, TMEM14A, NDUFC2, HPS5, RP11-637O19.3, CCDC91, AC010547.9, LYPLAL1, AMPD3,
SCFD1, C1orf52, DRC9, CSTA, GABARAPL2, CCL2, MSC, RPL12P25, RNF13, NFE2L2, MDP1, RP11-561B11.1, COMMD8, LARP7, GIN1, FAS, KRT18P55, IFT25, FAM177A1, ATP6V1G1, DPYS, RP11-807C20.2, RIDA, THAP9, SH3RF2,
PIGB, DNAJB1, PRSS55, APOO, SUCLA2, TRAV6, RPL21P33, AK6, SAP18, GDAP1, PPID, LGMN, FGF18, SPRYD7, HS3ST2, MISO1, RSU1, EFHC2, MMP12, RAB18, ZKSCAN8P1, RBP5, FTLP2, PNPLA8, TMEM233,
PAK6, LSM1, AADAT, ACP1, RP11-494K3.2, DDIT3, ZNF271P, ALKAL2, PLA2G7, DLX5, GRAMD2B, CD300LF, FAM133A, ZNF846, SLC4A10, CCNDBP1, CCL18, MEPE, RADX, PPWD1, COXFA4, LSM3, KLHL38, PPP4R4, LY96,
HSPE1P3, VPS37A, SRP19, GP5, CCDC82, MXI1, RP11-686D22.10, ZNF226, C22orf46P, ZKSCAN7, IFI30, LAMTOR5, ARFGAP3, POPDC3, GM2A, DTWD1, FAIM, DNAJC12, SLC19A2, CNGA1, C8orf76, RHBDD1, SPP1, GPN3, RPS7P3,
CELF6, MED21, SLC2A12, ZNF594, CLDN22, HDDC2, RPL23AP2, GEM, TDO2, CD80, F3, MYNN, WI2-1896O14.1, EMC2, CNST, ATP6V0E1, BMS1P3, HLA-DRB7, MED4, WTAP, NIF3L1, CFAP300, PPCS, HIGD1B, CCL3L1

Transcription factor: ZNF763 (zinc finger protein 763)
